Organism: Homo sapiens
Source: Harmonizome dataset TISSUES Text-mining Tissue Protein Expression Evidence Scores
Set type: tissue
Association: protein-tissue associations from automated text-mining of biomedical literature
Measurement: association by text-mining

Genes (73):
GLIPR2 CD59 DPP4 CYP4F12 CRISP3 ANPEP DDAH1 SEMG1 CD63 F3 CD52 KLK3 MME MAL2 PGPEP1 NT5E LGALS3 CHGB ANXA1 OLFM4 CTNND2 LAMP2 MSH6 ORM1 PIP
CAV1 CAVIN1 MALL CD1E SDCBP BARD1 DNAH8 ANXA3 ACP3 AZGP1 CD244 LDHAL6B PRSS8 NPEPPS TSG101 CEACAM5 LGALS3BP CGB7 CD46 CGB5 ANXA2 CGB3 CGB8 PSCA FLOT1
KRT17 LDHAL6A CAMP PRDX2 NDRG1 PLTP PDXK SULT1E1 GLO1 TMPRSS2 PREP LBP F7 SERPINA5 LDHB LDHC CHGA SORD CTSB CAV3 CD48 ADA LDHA

Gene list: prostasome
Prostasomes are submicron, membrane-surrounded organelles produced by the epithelial cells of the human prostate gland and are present in appreciable amounts in normal human semen. (BRENDA Tissue and Enzyme Source Ontology, BTO_0001128)
